Organism: Mus musculus
Source: Mouse Genome Informatics, Mammalian Phenotype annotations of single-gene genotypes

Genes whose perturbation gives this phenotype (4):
- Dicer1 (dicer 1, ribonuclease type III): Dicer1<em1Psv>/Dicer1<em1Psv> PMID:24209619; Dicer1<em2Psv>/Dicer1<em2Psv> PMID:24209619; Dicer1<em3Psv>/Dicer1<em3Psv> PMID:24209619
- Hormad1 (HORMA domain containing 1): Hormad1<tm1Rajk>/Hormad1<tm1Rajk> PMID:21079677; Hormad1<tm1Atot>/Hormad1<tm1Atot> PMID:21478856; Hormad1<tm1.2Atot>/Hormad1<tm1.2Atot> PMID:21478856
- Pabpc1l (poly(A) binding protein, cytoplasmic 1-like): Pabpc1l<tm1.1Esel>/Pabpc1l<tm1.1Esel> PMID:22621333
- Trp73 (transformation related protein 73): Trp73<tm1Mak>/Trp73<tm1Mak> PMID:18805989

Further genes annotated to more specific terms (2):
Patl2, Ubb

Phenotype: abnormal spindle assembly in female meiosis
any anomaly in the aggregation, arrangement and bonding together of a set of components to form the spindle during a meiotic cell cycle in females
Identifier: MP:0014445
Synonyms: abnormal female meiotic spindle assembly; abnormal spindle assembly involved in female meiosis
Parent terms: is a abnormal female meiosis
Child terms with annotated genes: impaired spindle assembly in female meiosis (2)
